Organism: Homo sapiens
Source: Probes & Drugs

Targets (4):
- FFP: biochemical pActivity 5.45
- NOS1 (nitric oxide synthase 1): biochemical pActivity 6.89
- NOS2 (nitric oxide synthase 2): biochemical pActivity 4.6
- NOS3 (nitric oxide synthase 3): biochemical pActivity 6.97

Compound: PD060314
